Organism: Homo sapiens
Source: ChEA3 tissue library, heart
Content: genes co-expressed with the factor in samples of this tissue

Co-expressed genes (300):
ROCK1P1, ADGRF1, RAB3D, IFIT2, NUP42, BIN2, STAG3L2, B4GALNT2, PCDHB1, C5AR1, CYP4F29P, MC1R, CARD14, RPH3AL, GLB1L3, RSKR, WDFY4, THSD1, LBX2, FIGNL2, SNX20, ZNF596, NANOG, APBA1, SCNM1,
SEC14L4, DHRS2, HOMER2, PABPC5, SLC14A2, OLA1P3, CHRNB2, ADAMTS17, RTN4RL2, FSD1, NWD1, HTN1, RBP5, EEF1E1, PIAS2, RGSL1, MECR, TMEM200C, TLCD3B, FAM227B, SLAMF6, TRPV3, RP4-673D20.3, DPY19L2P3, CYP27C1,
ABHD1, ZNF112, SLC7A4, TTLL10, SLC6A20, NFKBID, KRT8P50, FOXD1, TRPM8, SLC13A3, RP11-713H12.2, MIA2, FAM186B, SYK, RP11-482L11.1, GOLM2P1, KRT8P37, AC018442.1, FEN1P1, HOXA11, MUCL1, RP11-209D20.2, CYP4F22, RP11-359P18.7, OR2T3,
OR5M7P, RP11-146F11.3, GPR32, FAM170A, VN1R64P, OR2T34, HDGFL1, AC009120.8, KRT8P34, OR10G9, KRT8P21, MARK2P17, SLC25A1P1, DBX1, SYCN, RP11-510M2.4, KRT83, KRT8P13, AMER2, RPL23AP75, NMUR2, RP11-578F21.4, WDR87, KRT8P42, DRC1,
COL6A5, CALHM4, FKBP1C, WNT4, MCHR1, GPR88, GLRA4, HSPA8P5, QTRT2, RP11-334L9.1, FPR2, OSM, GP1BA, SH2D4B, BSN, OPRK1, TESK2, SLC10A6, SLC35E2A, RPSAP52, BANK1, ELMOD1, ESPNL, ZNF239, TSSC2,
SPATA33, ADAMTS7P3, SLC35D4, SCRN3, TAGAP, TTLL11, ZNF177, ZNF350, ZNF584, SORCS2, STPG1, F2, RGL4, C15orf61, APLF, CTNNA2, PACC1, C7orf25, PTPN6, RP11-505K9.4, HERC2P9, LRRC8C, STK31, PPP1R1B, TMEM218,
DNALI1, AC129778.2, CEP128, RASEF, SPAG16, NECTIN3, PTPRN2, CCHCR1, LRAT, MYD88, PKD1P6, GRID2, CUX2, ALOX5AP, NCR3LG1, MAPK13, EDC4, KRT8P46, RSAD2, PLPP2, H4C1, SALL4P5, MRPS5, GMEB2, PRDM5,
AGPAT3, UVRAG, EVC2, DIP2A, WDR72, IDH3B, PARP15, TRAPPC4, KXD1, CFI, CLEC16A, STX11, RIC3, FRRS1L, ZMIZ2, LRRC37A2, CRLF3, S100A8, CYP17A1, CHST14, SLC25A25, KAT7, MED19, MLLT3, PANK2,
EPHB6, NACAD, SLC11A2, NIF3L1, LEO1, KBTBD6, GPR146, SLC25A38, CC2D2A, PRKCD, GCOM1, ZNF414, AC087499.5, ERCC6, ZNF345, INTS7, KLHL29, ERCC4, DNM1P51, TAF1, IRAK3, CDR2, RP11-586D19.1, SLC19A3, RNF19B,
RPGR, CPT1C, ZNF785, TRIM22, PTPRC, SIGLEC14, MYBL1, EFCAB11, ALG1L1P, KDM4A, GREB1, OSBP2, ZNF583, SSUH2, MOCS3, FAR2P1, ZNF280D, DUSP19, ZNF765, RP11-43F13.1, EMC4, RP11-451G4.2, ELFN1, GTPBP1, TSPEAR,
NFATC1, RP11-726G1.1, GTF2IP13, APOBEC3G, CTD-3105H18.18, SASH3, KRT15, DCDC1, C16orf95, NUDT22, TNFRSF9, ADGRA3, ZNF513, FBXO24, TMEM191C, GCNT3, STAB2, SAMD9, NEDD4L, SNW1, ZBTB46, GABBR2, ADH1A, ATP10B, WFDC1,
PSD4, DGKA, PLCB2, RP11-212P7.1, C5AR2, KCNJ10, PDZK1, SLC35E3, MDS2, MOB2, CD101, PLEKHD1, TBCK, ADAT1, EPB41L4A, PCGF1, FKBP1A, RP11-484L7.2, PTRH1, MTF1, AFTPH, LYZ, GTF2E2, NBPF20, SEC14L6

Transcription factor: IKZF3 (IKAROS family zinc finger 3)
